# myofibrillar myopathy 6

Organism: Homo sapiens
Source: GenCC gene-disease validity submissions

Genes (1):
- BAG3 (BAG cochaperone 3): strong (autosomal dominant, Ambry Genetics); strong (autosomal dominant, Labcorp Genetics (formerly Invitae)) PMID:19085932 PMID:20605452; supportive (autosomal dominant, Orphanet) PMID:19085932; strong (autosomal dominant, PanelApp Australia) PMID:21353195 PMID:22734908

Identifier: MONDO:0013061
